# morphogenesis of an epithelial sheet

Organism: Gallus gallus
Source: Gene Ontology annotations
Aspect: biological process
Evidence codes: IBA biological aspect of ancestor; IDA direct assay; IEA electronic annotation

The process in which the anatomical structures of an epithelial sheet are generated and organized. An epithelial sheet is a flat surface consisting of closely packed epithelial cells.

Genes annotated directly (4):
- ARHGAP12 (Rho GTPase activating protein 12): involved in, IEA
- LIN7C (lin-7 homolog C, crumbs cell polarity complex component): involved in, IEA
- MPP5 (membrane palmitoylated protein 5): involved in, IBA; IEA
- WNT2B (Wnt family member 2B): involved in, IDA PMID:12921742

Further genes annotated to more specific terms (19):
RHOC, A0A8V0ZI40, BMP5, TOR1A, HBEGF, SOX11, PHACTR4, ADAM17, RLTPR, NOTCH1, TBX20, PTK2, DLL4, SDC4, PDCD10, ARHGAP24, COL5A1, FLRT3, BMP7

Identifier: GO:0002011
Parent terms: is a morphogenesis of an epithelium
Child terms with annotated genes: pericardium morphogenesis (6); closure of optic fissure (2); epiboly (11)
